Organism: Homo sapiens
Source: miEAA, NPInter mature

microRNAs (79):
hsa-miR-129-5p hsa-miR-130a-3p hsa-miR-130b-3p hsa-miR-135b-5p hsa-miR-136-3p hsa-miR-139-3p hsa-miR-142-3p hsa-miR-154-3p hsa-miR-181b-3p hsa-miR-188-3p hsa-miR-18a-3p hsa-miR-18b-5p hsa-miR-190a-5p hsa-miR-190b-5p hsa-miR-193b-3p hsa-miR-202-3p hsa-miR-204-3p hsa-miR-208a-3p hsa-miR-211-3p hsa-miR-217-5p hsa-miR-218-1-3p hsa-miR-221-3p hsa-miR-23a-3p hsa-miR-23b-3p hsa-miR-23c
hsa-miR-27b-3p hsa-miR-28-3p hsa-miR-299-3p hsa-miR-300 hsa-miR-30b-3p hsa-miR-30d-3p hsa-miR-30e-3p hsa-miR-3139 hsa-miR-323a-3p hsa-miR-329-3p hsa-miR-331-3p hsa-miR-338-3p hsa-miR-339-5p hsa-miR-340-5p hsa-miR-361-3p hsa-miR-362-5p hsa-miR-3666 hsa-miR-374a-3p hsa-miR-374b-3p hsa-miR-375-3p hsa-miR-376a-3p hsa-miR-376b-3p hsa-miR-376c-3p hsa-miR-377-3p hsa-miR-378a-5p
hsa-miR-378b hsa-miR-378c hsa-miR-378d hsa-miR-378e hsa-miR-378f hsa-miR-378h hsa-miR-378i hsa-miR-379-3p hsa-miR-381-3p hsa-miR-384 hsa-miR-409-5p hsa-miR-422a hsa-miR-425-5p hsa-miR-4262 hsa-miR-455-3p hsa-miR-4735-5p hsa-miR-491-3p hsa-miR-493-5p hsa-miR-494-3p hsa-miR-532-3p hsa-miR-542-3p hsa-miR-5590-3p hsa-miR-670-5p hsa-miR-6835-3p hsa-miR-6884-5p
hsa-miR-7-2-3p hsa-miR-877-3p hsa-miR-892c-3p hsa-miR-9-5p

microRNA set: NONHSAG053377
